GO term: glutamate metabolic process
Species: Sus scrofa
Database: Gene Ontology annotations
Description: The chemical reactions and pathways involving glutamate, the anion of 2-aminopentanedioic acid.
Identifier: GO:0006536
Synonyms: glutamate metabolism; glutamic acid metabolic process; glutamic acid metabolism
Parent terms: is a amino acid metabolic process; is a dicarboxylic acid metabolic process
Child terms with annotated genes: L-glutamate catabolic process (5); GABA shunt (4); L-glutamate biosynthetic process (2)
Aspect: biological process
Evidence codes: IBA biological aspect of ancestor; IEA electronic annotation; ISS sequence or structural similarity

Genes annotated directly (7):
- ALDH18A1 (aldehyde dehydrogenase 18 family member A1): involved in, IEA
- GCLC (glutamate-cysteine ligase catalytic subunit): involved in, IEA
- GGT1 (gamma-glutamyltransferase 1): involved in, ISS
- GOT1 (glutamic-oxaloacetic transaminase 1): involved in, ISS
- GOT2 (glutamic-oxaloacetic transaminase 2): involved in, ISS
- NAGS (N-acetylglutamate synthase): involved in, IBA
- TAT (tyrosine aminotransferase): involved in, IEA

Further genes annotated to more specific terms (10):
ABAT ALDH5A1 FOLH1B GAD1 GAD2 GLS GLUD1 PYCR2 RIMKLA RIMKLB
